# negative regulation of reactive oxygen species biosynthetic process

Organism: Gallus gallus
Source: Gene Ontology annotations
Aspect: biological process
Evidence codes: IEA electronic annotation; ISS sequence or structural similarity

Any process that stops, prevents or reduces the frequency, rate or extent of reactive oxygen species biosynthetic process.

Genes annotated directly (3):
- PARK7 (Parkinsonism associated deglycase): involved in, IEA; ISS
- ABCD2 (ATP binding cassette subfamily D member 2): involved in, IEA
- HIF1A (hypoxia inducible factor 1 alpha subunit): involved in, IEA

Identifier: GO:1903427
Synonyms: down regulation of reactive oxygen species anabolism; down regulation of reactive oxygen species biosynthesis; down regulation of reactive oxygen species biosynthetic process; down regulation of reactive oxygen species formation; down regulation of reactive oxygen species synthesis; down-regulation of reactive oxygen species anabolism
Parent terms: is a negative regulation of biosynthetic process; is a regulation of reactive oxygen species biosynthetic process; is a negative regulation of reactive oxygen species metabolic process
Regulates: negatively regulates reactive oxygen species biosynthetic process
